# GLUT-1 Deficiency Syndrome

Organism: Mus musculus
Source: SMPDB, Enrichment Map gene sets
Note: members projected from human orthologs

Genes (10):
Slc35a2 Cant1 Nme2 Lalba Ugp2 Slc2a1 G6pc1 Galt B4galt1 Cmpk1

Identifier: SMP0000580
